Structure: chemosensory dorsal double row bristle
Species: Drosophila melanogaster
Database: Alliance of Genome Resources curated wild-type expression
Description: Multiply innervated, recurved chemosensory bristle of the dorsal row of double row wing sensilla (Hartenstein and Posakony, 1989).
Identifier: FBbt:00100191
Parent terms: is a wing margin taste bristle; is a dorsal double row bristle

Genes expressed here (1):
- dpr1 (defective proboscis extension response 1): (adult stage, in situ reporter) PMID:11978823; (adult stage, in situ reporter)
